Disease: Usher syndrome type 1D
Species: Mus musculus
Database: Alliance of Genome Resources disease annotations
Description: An Usher syndrome type 1 that has material basis in homozygous or compound heterozygous mutation in the CDH23 gene on chromosome 10q22.
Identifier: DOID:0110831
Synonyms: USH1D; Usher syndrome, type ID
Parent terms: is a digenic disease; is a Usher syndrome type 1
Evidence codes: IEA electronic annotation; TAS traceable author statement

Associated genes (2):
- Cdh23 (cadherin related 23 (otocadherin)): implicated, TAS (Cdh23<v-J>) PMID:21689626; TAS (Cdh23<v-5J>) PMID:21689626; TAS (Cdh23<v-ngt>) PMID:21689626; 8 more | implicated via orthology, IEA based on CDH23 (Hsa)
- Pcdh15 (protocadherin 15): implicated via orthology, IEA based on PCDH15 (Hsa)
